Organism: Mus musculus
Source: Alliance of Genome Resources curated wild-type expression
Aspect: anatomical structure

Genes expressed here (1):
- Pcdh10 (protocadherin 10): (TS28, knock-in reporter) PMID:31891184

Structure: cerebellum globose nucleus
Identifier: EMAPA:37820
Parent terms: part of cerebellum interpositus nucleus
